Transcription factor: nhr-48 (Nuclear hormone receptor family member nhr-48;Nuclear receptor domain-containing protein)
Species: Caenorhabditis elegans
Database: TFLink, small- and large-scale evidence

Targets (117):
- aakg-5 (CBS domain-containing protein)
- akap-17A (RRM domain-containing protein)
- alh-1 (Aldehyde dehydrogenase domain-containing protein;aldehyde dehydrogenase (NAD(+)))
- atad-3 (ATPase family AAA domain-containing protein 3)
- cdc-48.1 (Transitional endoplasmic reticulum ATPase homolog 1)
- ceh-38 (Homeobox protein ceh-38;One cut domain family member)
- cnk-1 (Connector enhancer of kinase suppressor of ras)
- cox-5A (Cytochrome c oxidase subunit 5A, mitochondrial)
- cox-5B (COX5B-domain-containing protein)
- cpt-2 (Calponin-homology (CH) domain-containing protein;Choline/carnitine acyltransferase domain-containing protein)
- cul-4 (Cullin-4)
- cyc-2.1 (Cytochrome c 2.1)
- ddp-1 (Mitochondrial import inner membrane translocase subunit Tim8)
- dhs-25 ((3R)-3-hydroxyacyl-CoA dehydrogenase)
- dnj-13 (DnaJ homolog subfamily B member 13)
- dnj-19 (DNaJ domain (prokaryotic heat shock protein))
- dnj-9 (J domain-containing protein)
- dpy-23 (AP-2 complex subunit mu)
- ears-2 (Nondiscriminating glutamyl-tRNA synthetase EARS2, mitochondrial)
- eel-1 (HECT-type E3 ubiquitin transferase)
- eif-3.C (Eukaryotic translation initiation factor 3 subunit C)
- ekl-4 (DNA methyltransferase 1-associated protein 1)
- fbxb-58 (F-box associated domain-containing protein)
- fbxb-85 (F-box domain-containing protein)
- gpap-1 (Putative inositol monophosphatase 3)
- gst-27 (glutathione transferase)
- haf-3 (ABC transmembrane type-1 domain-containing protein)
- hex-3 (beta-N-acetylhexosaminidase)
- his-3 (Histone H2A)
- his-4 (Histone H2B 2)
- his-48 (putative histone H2B 4)
- hsp-110 (Heat shock protein 110)
- hsp-16.2 (Heat shock protein hsp-16.2;SHSP domain-containing protein)
- hsp-16.41 (Heat shock protein Hsp-16.41)
- hsp-60 (Chaperonin homolog Hsp-60, mitochondrial;Heat shock protein 60)
- hsp-90 (Heat shock protein 90)
- hsr-9 (Protein hsr-9)
- htz-1 (Histone H2A.V)
- icd-2 (Nascent polypeptide-associated complex subunit alpha)
- ifet-1 (Translational repressor ifet-1)
- iff-2 (Eukaryotic translation initiation factor 5A-2)
- imb-3 (Importin N-terminal domain-containing protein)
- ipla-6 (PNPLA domain-containing protein)
- kin-1 (cAMP-dependent protein kinase catalytic subunit)
- kin-29 (Serine/threonine-protein kinase kin-29)
- lgg-2 (Protein lgg;Protein lgg-2)
- lig-4 (DNA ligase IV)
- lin-53 (putative histone-binding protein lin-53)
- lin-54 (CRC domain-containing protein;Protein lin-54)
- lin-9 (Protein lin-9)
- malt-1 (Mucosa-associated lymphoid tissue lymphoma translocation protein 1)
- mans-3 (alpha-1,2-Mannosidase)
- mdl-1 (Mad-like protein 1)
- mekk-3 (non-specific serine/threonine protein kinase)
- mif-4 (Macrophage migration inhibitory factor)
- mrck-1 (Serine/threonine-protein kinase mrck-1;non-specific serine/threonine protein kinase)
- mtcu-2 (Protein MTO1 homolog, mitochondrial)
- nhl-2 (B box-type domain-containing protein)
- nhr-35 (Nuclear hormone receptor family member nhr-35)
- nhr-47 (Nuclear hormone receptor family member nhr-47)
- nhr-48 (Nuclear hormone receptor family member nhr-48;Nuclear receptor domain-containing protein)
- nhr-68 (NR LBD domain-containing protein;Nuclear hormone receptor family member nhr-68)
- nhx-3 (putative Na(+)/H(+) antiporter nhx-3)
- nra-2 (Nicalin)
- nrde-2 (Nuclear exosome regulator NRDE2)
- nspc-17 (Nematode Specific Peptide family, group C)
- ntl-11 (CCR4-NOT transcription complex subunit 11;uncharacterized protein)
- otub-2 (ubiquitinyl hydrolase 1)
- pafo-1 (RNA polymerase II-associated factor 1 homolog)
- pcn-1 (Proliferating cell nuclear antigen)
- pde-12 (Endonuclease/exonuclease/phosphatase domain-containing protein)
- plrg-1 (Pleiotropic regulator 1)
- pms-2 (Mismatch repair endonuclease PMS2)
- ran-5 (RanBD1 domain-containing protein)
- rpa-2 (Replication protein A C-terminal domain-containing protein)
- rpl-11.2 (Large ribosomal subunit protein uL5B)
- rpl-12 (Large ribosomal subunit protein uL11)
- rpl-15 (Large ribosomal subunit protein eL15)
- rpl-18A (Large ribosomal subunit protein eL20)
- rpl-7A (Large ribosomal subunit protein eL8)
- rpn-3 (26S proteasome non-ATPase regulatory subunit 3)
- rps-12 (Small ribosomal subunit protein eS12)
- rps-15 (Small ribosomal subunit protein uS19)
- rps-19 (Small ribosomal subunit protein eS19)
- rps-20 (Small ribosomal subunit protein uS10)
- rps-28 (Small ribosomal subunit protein eS28)
- rps-3A (Small ribosomal subunit protein eS1)
- scc-2 (Nipped-B-like protein scc-2)
- scyl-1 (Protein kinase domain-containing protein)
- sec-15 (Exocyst complex component 6)
- sec-3 (Exocyst complex component 1)
- sec-61.B (Protein transport protein Sec61 subunit beta)
- serp-1.1 (Stress-associated endoplasmic reticulum protein 2)
- set-21 (SET domain-containing protein)
- ska-3 (Spindle and Kinetochore-Associated protein homolog)
- slc-36.4 (Amino acid transporter transmembrane domain-containing protein)
- slc-9B.2 (Cation/H+ exchanger transmembrane domain-containing protein)
- spcs-3 (Signal peptidase complex subunit 3)
- sqd-1 (RRM domain-containing protein)
- sre-23 (Serpentine Receptor, class E (Epsilon))
- srv-7 (Serpentine Receptor, class V)
- syx-5 (Putative syntaxin-5)
- tag-340 (START domain-containing protein)
- tag-96 (GHMP kinase C-terminal domain-containing protein;Galactokinase)
- tasp-1 (TASPase homolog)
- trap-3 (Translocon-associated protein subunit gamma)
- ttc-7 (TPR_REGION domain-containing protein;Tetratricopeptide repeat protein 7 N-terminal domain-containing protein)
- ucr-2.2 (Peptidase M16 N-terminal domain-containing protein)
- uggt-2 (UDP-glucose:Glycoprotein Glucosyltransferase)
- ugt-20 (glucuronosyltransferase)
- unc-85 (putative histone chaperone asf-1)
- vhp-1 (Tyrosine-protein phosphatase vhp-1;protein-tyrosine-phosphatase)
- vig-1 (Hyaluronan/mRNA-binding protein domain-containing protein)
- wapl-1 (WAPL domain-containing protein;Wings apart-like protein homolog 1)
- wve-1 (WH2 domain-containing protein;Wiskott-Aldrich syndrome protein family member)
- zfp-1 (Zinc finger protein zfp-1)
- ztf-7 (Zinc finger protein ztf-7)
